# negative regulation of platelet-derived growth factor receptor-beta signaling pathway

Organism: Homo sapiens
Source: miEAA, miRPathDB GO Biological process mature

microRNAs (1):
hsa-miR-9-5p
